Organism: Caenorhabditis elegans
Source: Alliance of Genome Resources curated wild-type expression (part 2 of 2)
Further genes annotated only to more specific terms: 1388

Genes expressed here, continued:
- umps-1: (3-fold embryo Ce, in situ reporter) PMID:20148972
- mec-5: (Nematoda Life Stage, in situ reporter) PMID:15338614
- ZK512.2: (Nematoda Life Stage, in situ reporter) PMID:15338614
- sqst-1: (larva Ce, in situ reporter) PMID:28872980; (dauer larva Ce, in situ reporter) PMID:28872980
- spk-1: (Nematoda Life Stage, in situ reporter) PMID:15338614
- soc-1: (Nematoda Life Stage, in situ reporter) PMID:11689700
- nhr-17: (Nematoda Life Stage, in situ reporter) PMID:15338614
- C10G8.8: (Nematoda Life Stage, in situ reporter) PMID:15338614
- lin-15B: (L1 larva Ce, in situ reporter) PMID:22901814
- nhr-23: (L4 larva Ce, expression assay) PMID:33060131
- noca-2 (EF-hand domain-containing protein): (Nematoda Life Stage, expression assay) PMID:36395330
- cdc-42: (Nematoda Life Stage, in situ reporter) PMID:24632947
- eif-1.A: (Nematoda Life Stage, in situ reporter) PMID:15338614
- R144.10: (Nematoda Life Stage, in situ reporter) PMID:15338614
- sre-23: (Nematoda Life Stage, in situ reporter) PMID:15338614
- rplp-0: (Nematoda Life Stage, in situ reporter) PMID:15338614
- plp-1: (Nematoda Life Stage, immunohistochemistry) PMID:33051256; (Nematoda Life Stage, in situ reporter) PMID:33051256
- nhr-7: (L3 larva Ce, in situ reporter) PMID:22901814; (adult male Ce, in situ reporter) PMID:22901814
- ggtb-1 (putative geranylgeranyl transferase type-2 subunit beta): (Nematoda Life Stage, in situ reporter) PMID:15338614
- T09F3.2: (Nematoda Life Stage, in situ reporter) PMID:15338614
- sra-7: (Nematoda Life Stage, in situ reporter) PMID:15338614
- ckb-2: (Nematoda Life Stage, in situ reporter) PMID:15338614
- tin-44: (Nematoda Life Stage, in situ reporter) PMID:15338614
- abt-4: (Nematoda Life Stage, in situ reporter) PMID:15338614
- let-721: (Nematoda Life Stage, in situ reporter) PMID:15338614
- prps-1: (L1 larva Ce, expression assay) PMID:31138122
- clec-159: (Nematoda Life Stage, in situ reporter) PMID:15338614
- cnt-2: (Nematoda Life Stage, in situ reporter) PMID:15338614
- dcap-1: (Nematoda Life Stage, in situ reporter) PMID:22180091
- rpt-5: (Nematoda Life Stage, in situ reporter) PMID:15338614
- uev-1: (Nematoda Life Stage, in situ reporter) PMID:21179194
- K10B3.1: (Nematoda Life Stage, in situ reporter) PMID:15338614
- mai-2: (Nematoda Life Stage, in situ reporter) PMID:15338614
- ntfc-1: (Nematoda Life Stage, in situ reporter) PMID:15338614
- ddx-19: (Nematoda Life Stage, in situ reporter) PMID:15338614
- mct-6: (Nematoda Life Stage, in situ reporter) PMID:15338614
- mig-23: (Nematoda Life Stage, in situ reporter) PMID:15338614
- bas-1: (Nematoda Life Stage, in situ reporter) PMID:33378642
- epg-9: (adult Ce, in situ reporter) PMID:31204564; (larva Ce, in situ reporter) PMID:31204564
- try-5: (Nematoda Life Stage, in situ reporter) PMID:22125495
- cec-5: (adult Ce, in situ reporter) PMID:22901814
- dve-1: (adult hermaphrodite Ce, in situ reporter) PMID:22901814; (Nematoda Life Stage, in situ reporter) PMID:15338614
- lgc-38: (Nematoda Life Stage, in situ reporter) PMID:15338614
- ztf-6: (L2 larva Ce, in situ reporter) PMID:29301976; (L1 larva Ce, in situ reporter) PMID:29301976
- sel-2: (Nematoda Life Stage, in situ reporter) PMID:17215302
- csn-5: (Nematoda Life Stage, in situ reporter) PMID:15338614
- lgg-1: (larva Ce, in situ reporter) PMID:31204564; (Nematoda Life Stage, immunohistochemistry) PMID:36856764; 1 more
- let-2: (Nematoda Life Stage, in situ reporter) PMID:15338614
- nurf-1: (Nematoda Life Stage, in situ reporter) PMID:23586691
- sahd-1: (Nematoda Life Stage, in situ reporter) PMID:15338614
- egl-5: (Nematoda Life Stage, in situ reporter) PMID:8101474
- cct-4: (Nematoda Life Stage, in situ reporter) PMID:15338614
- pqn-21: (Nematoda Life Stage, in situ reporter) PMID:23586691
- rab-6.2 (Ras-related protein rab-6.2): (Nematoda Life Stage, in situ reporter) PMID:15338614
- hsp-43: (Nematoda Life Stage, immunohistochemistry) PMID:11001875
- mbr-1: (Nematoda Life Stage, in situ reporter) PMID:33378642
- ncl-1 (B box-type domain-containing protein;B-box type zinc finger protein ncl-1;RING-type E3 ubiquitin transferase): (Nematoda Life Stage, in situ reporter) PMID:15338614
- qdpr-1: (Nematoda Life Stage, in situ reporter) PMID:24353061
- kat-1: (Nematoda Life Stage, immunohistochemistry) PMID:10491098
- trf-1: (Nematoda Life Stage, in situ reporter) PMID:30416013
- flp-8: (Nematoda Life Stage, in situ reporter) PMID:10612695
- nath-10: (Nematoda Life Stage, in situ reporter) PMID:15338614
- pdi-6: (Nematoda Life Stage, expression assay) PMID:35675782; (Nematoda Life Stage, in situ reporter) PMID:15338614
- dpl-1: (L2 larva Ce, in situ reporter) PMID:22901814; (adult hermaphrodite Ce, in situ reporter) PMID:22901814; 1 more
- gst-10: (Nematoda Life Stage, in situ reporter) PMID:16164425
- mrpl-38: (Nematoda Life Stage, in situ reporter) PMID:15338614
- rege-1: (Nematoda Life Stage, in situ reporter) PMID:15338614
- unc-17: (larva Ce, in situ reporter) PMID:22901814
- eif-3.L: (Nematoda Life Stage, in situ reporter) PMID:15338614
- dop-6 (G-protein coupled receptors family 1 profile domain-containing protein): (Nematoda Life Stage, in situ reporter) PMID:15338614; (Nematoda Life Stage, in situ reporter) PMID:33378642
- isp-1 (Cytochrome b-c1 complex subunit Rieske, mitochondrial): (Nematoda Life Stage, in situ reporter) PMID:15338614
- pxd-1: (Nematoda Life Stage, in situ reporter) PMID:15338614
- vps-37: (Nematoda Life Stage, in situ reporter) PMID:15338614
- ceh-38: (L3 larva Ce, in situ reporter) PMID:22901814; (L2 larva Ce, in situ reporter) PMID:22901814
- nhr-112: (Nematoda Life Stage, in situ reporter) PMID:15338614
- ell-1: (Nematoda Life Stage, in situ reporter) PMID:21880729
- mml-1: (L2 larva Ce, in situ reporter) PMID:22901814
- erd-2.1: (Nematoda Life Stage, in situ reporter) PMID:15338614
- lin-53: (Nematoda Life Stage, in situ reporter) PMID:9875852
- kcc-3: (Nematoda Life Stage, in situ reporter) PMID:19675228
- hum-5: (Nematoda Life Stage, in situ reporter) PMID:15338614
- K12H6.12 (C2H2-type domain-containing protein): (L2 larva Ce, in situ reporter) PMID:22901814
- mks-6: (Nematoda Life Stage, in situ reporter) PMID:15338614
- wee-1.3: (adult Ce, in situ reporter) PMID:25298536
- atg-18: (Nematoda Life Stage, in situ reporter) PMID:15338614; (larva Ce, in situ reporter) PMID:31204564; 1 more
- elo-3 (Putative fatty acid elongase 3): (Nematoda Life Stage, in situ reporter) PMID:15338614
- E02D9.1: (Nematoda Life Stage, in situ reporter) PMID:15338614
- lec-8 (putative galaptin lec-8): (Nematoda Life Stage, in situ reporter) PMID:19635802
- mak-1: (Nematoda Life Stage, in situ reporter) PMID:15338614
- scav-3: (all stages Ce, in situ reporter) PMID:27810910
- nduf-9: (Nematoda Life Stage, in situ reporter) PMID:15338614
- grl-10: (Nematoda Life Stage, in situ reporter) PMID:15338614
- ral-1: (Nematoda Life Stage, in situ reporter) PMID:15338614
- vha-16: (Nematoda Life Stage, in situ reporter) PMID:15338614
- cct-1: (Nematoda Life Stage, in situ reporter) PMID:15338614; (Nematoda Life Stage, in situ reporter) PMID:9434769
- rpn-7: (Nematoda Life Stage, in situ reporter) PMID:15338614
- flp-26: (Nematoda Life Stage, in situ reporter) PMID:33378642
- rpl-9: (Nematoda Life Stage, in situ reporter) PMID:15338614
- atn-1: (Nematoda Life Stage, in situ reporter) PMID:15338614
- die-1: (Nematoda Life Stage, in situ reporter) PMID:17244357
- egl-3: (Nematoda Life Stage, RNA in situ) PMID:7954663
- aly-2: (L1 larva Ce, in situ reporter) PMID:22901814; (L3 larva Ce, in situ reporter) PMID:22901814
- hot-4: (Nematoda Life Stage, in situ reporter) PMID:15338614
- Y53C12B.1 (U3 small nucleolar RNA-associated protein 13 C-terminal domain-containing protein): (Nematoda Life Stage, in situ reporter) PMID:15338614
- nhr-25: (Nematoda Life Stage, in situ reporter) PMID:10971653; (postembryonic Ce, in situ reporter) PMID:22901814
- lis-1: (Nematoda Life Stage, in situ reporter) PMID:17376425; (Nematoda Life Stage, in situ reporter) PMID:15338614
- F42A10.5: (adult Ce, in situ reporter) PMID:20226563; (larva Ce, in situ reporter) PMID:20226563
- prkl-1 (LIM zinc-binding domain-containing protein): (Nematoda Life Stage, in situ reporter) PMID:15338614
- egl-20: (Nematoda Life Stage, in situ reporter) PMID:20711352
- C03D6.1: (Nematoda Life Stage, in situ reporter) PMID:24516395
- fox-1: (Nematoda Life Stage, in situ reporter) PMID:9927456
- lron-2: (Nematoda Life Stage, in situ reporter) PMID:22138642
- T27A8.2 (Fork-head domain-containing protein): (Nematoda Life Stage, in situ reporter) PMID:15338614
- adm-4: (Nematoda Life Stage, in situ reporter) PMID:15338614
- C17H11.6: (Nematoda Life Stage, in situ reporter) PMID:15338614
- tsn-1: (Nematoda Life Stage, in situ reporter) PMID:15338614
- ceh-6: (Nematoda Life Stage, immunohistochemistry) PMID:11171402
- mboa-6: (Nematoda Life Stage, in situ reporter) PMID:15338614
- rom-1: (Nematoda Life Stage, in situ reporter) PMID:15338614
- grl-1: (Nematoda Life Stage, in situ reporter) PMID:15338614
- rpsa-1 (Small ribosomal subunit protein uS2): (Nematoda Life Stage, in situ reporter) PMID:15338614
- epg-4: (larva Ce, in situ reporter) PMID:31204564; (adult Ce, in situ reporter) PMID:31204564
- eif-2gamma: (Nematoda Life Stage, in situ reporter) PMID:15338614
- fkh-9 (Forkhead transcription factor fkh-9): (Nematoda Life Stage, in situ reporter) PMID:23586691
- rps-14: (Nematoda Life Stage, in situ reporter) PMID:15338614
- hadb-1: (Nematoda Life Stage, in situ reporter) PMID:15338614
- M106.3: (Nematoda Life Stage, in situ reporter) PMID:15338614
- crn-2: (Nematoda Life Stage, in situ reporter) PMID:15338614
- F49C5.12: (Nematoda Life Stage, in situ reporter) PMID:30416013
- lonp-1: (Nematoda Life Stage, in situ reporter) PMID:15338614
- nlp-13: (Nematoda Life Stage, in situ reporter) PMID:11717458
- dsh-1: (Nematoda Life Stage, in situ reporter) PMID:15338614; (Nematoda Life Stage, expression assay) PMID:29348144
- dpy-11: (Nematoda Life Stage, in situ reporter) PMID:15338614; (Nematoda Life Stage, in situ reporter) PMID:28179109
- arg-1: (Nematoda Life Stage, in situ reporter) PMID:19564624
- pas-4: (Nematoda Life Stage, in situ reporter) PMID:15338614
- egl-19: (Nematoda Life Stage, in situ reporter) PMID:15338614
- hex-5: (Nematoda Life Stage, in situ reporter) PMID:17636254
- kel-3: (Nematoda Life Stage, in situ reporter) PMID:15338614
- mig-10: (Nematoda Life Stage, in situ reporter) PMID:15338614
- ham-1: (L1 larva Ce, in situ reporter) PMID:22901814; (L3 larva Ce, in situ reporter) PMID:22901814; 1 more
- gst-37: (Nematoda Life Stage, in situ reporter) PMID:17989133
- odr-2: (Nematoda Life Stage, in situ reporter) PMID:33378642
- ldh-1: (Nematoda Life Stage, in situ reporter) PMID:15338614
- wts-1: (Nematoda Life Stage, in situ reporter) PMID:15338614
- dcp-66: (Nematoda Life Stage, in situ reporter) PMID:15338614
- ccm-3: (Nematoda Life Stage, in situ reporter) PMID:15338614
- F55B11.4: (postembryonic Ce, in situ reporter) PMID:22901814
- ztf-16: (Nematoda Life Stage, in situ reporter) PMID:15338614
- soc-2 (Leucine-rich repeat protein soc-2): (Nematoda Life Stage, in situ reporter) PMID:15338614
- set-1 (Histone-lysine N-methyltransferase set-1;SET domain-containing protein): (Nematoda Life Stage, in situ reporter) PMID:15338614
- pha-4: (Nematoda Life Stage, RNA in situ) PMID:8812130
- ugt-61: (Nematoda Life Stage, in situ reporter) PMID:15338614
- ced-11: (L1 larva Ce, in situ reporter) PMID:28760991
- tbx-2: (L1 larva Ce, in situ reporter) PMID:22901814
- gsto-2: (Nematoda Life Stage, in situ reporter) PMID:17989133
- ins-4: (Nematoda Life Stage, in situ reporter) PMID:25128585
- F13E6.1 (D52 family tumor protein): (Nematoda Life Stage, in situ reporter) PMID:15338614
- hsp-3: (Nematoda Life Stage, in situ reporter) PMID:15338614
- imph-1: (Nematoda Life Stage, in situ reporter) PMID:15338614
- gtf-2H4: (Nematoda Life Stage, in situ reporter) PMID:15338614
- rsp-8: (Nematoda Life Stage, in situ reporter) PMID:15338614
- ZK287.1: (Nematoda Life Stage, in situ reporter) PMID:15338614
- tre-3 (Trehalase): (Nematoda Life Stage, in situ reporter) PMID:15338614
- yju-2: (Nematoda Life Stage, in situ reporter) PMID:15338614
- unc-89: (Nematoda Life Stage, in situ reporter) PMID:15338614
- W08F4.3: (Nematoda Life Stage, in situ reporter) PMID:15338614
- unc-26: (Nematoda Life Stage, in situ reporter) PMID:15338614
- srg-9: (Nematoda Life Stage, in situ reporter) PMID:15338614
- ubc-9 (SUMO-conjugating enzyme UBC9): (Nematoda Life Stage, in situ reporter) PMID:24933177
- cubn-1 (Cubilin homolog): (Nematoda Life Stage, in situ reporter) PMID:15338614
- pgp-7: (Nematoda Life Stage, in situ reporter) PMID:15522294
- cgt-3: (Nematoda Life Stage, in situ reporter) PMID:17174523
- ceh-63: (Nematoda Life Stage, in situ reporter) PMID:22207033
- sftb-2: (Nematoda Life Stage, in situ reporter) PMID:15338614
- clp-9 (Calpain catalytic domain-containing protein;RanBP2-type domain-containing protein): (Nematoda Life Stage, in situ reporter) PMID:15338614
- rfl-1: (Nematoda Life Stage, in situ reporter) PMID:15338614
- ptl-1: (Nematoda Life Stage, in situ reporter) PMID:15338614
- qua-1: (Nematoda Life Stage, in situ reporter) PMID:15338614
- pld-1: (Nematoda Life Stage, in situ reporter) PMID:15338614
- arx-4: (Nematoda Life Stage, in situ reporter) PMID:15338614
- idh-1: (Nematoda Life Stage, in situ reporter) PMID:15338614
- let-502: (Nematoda Life Stage, in situ reporter) PMID:15338614
- dsl-2: (Nematoda Life Stage, in situ reporter) PMID:19564624
- ceh-23: (Nematoda Life Stage, in situ reporter) PMID:15338614
- mcm-3AP: (Nematoda Life Stage, in situ reporter) PMID:15338614
- sto-3: (Nematoda Life Stage, in situ reporter) PMID:26949257
- asps-1: (Nematoda Life Stage, in situ reporter) PMID:21611156
- tsg-101: (Nematoda Life Stage, in situ reporter) PMID:15338614
- cex-2: (Nematoda Life Stage, in situ reporter) PMID:15338614
- acr-5: (Nematoda Life Stage, in situ reporter) PMID:15338614
- pptr-2: (Nematoda Life Stage, in situ reporter) PMID:15338614
- smc-4: (Nematoda Life Stage, in situ reporter) PMID:15338614
- mboa-1: (Nematoda Life Stage, in situ reporter) PMID:15338614
- krr-1: (Nematoda Life Stage, in situ reporter) PMID:15338614
- fubl-1: (Nematoda Life Stage, in situ reporter) PMID:15338614
- cpsf-3: (Nematoda Life Stage, in situ reporter) PMID:15338614
- tre-4: (Nematoda Life Stage, in situ reporter) PMID:15338614
- octr-1: (Nematoda Life Stage, in situ reporter) PMID:15338614
- syf-1: (Nematoda Life Stage, in situ reporter) PMID:15338614
- R74.7: (Nematoda Life Stage, in situ reporter) PMID:15338614
- gst-24: (Nematoda Life Stage, in situ reporter) PMID:17989133
- let-7: (Nematoda Life Stage, in situ reporter) PMID:23201578
- moc-1: (Nematoda Life Stage, in situ reporter) PMID:15338614
- smk-1: (Nematoda Life Stage, in situ reporter) PMID:15338614
- C16C10.1: (Nematoda Life Stage, in situ reporter) PMID:15338614
- got-1.2: (Nematoda Life Stage, in situ reporter) PMID:15338614
- C38H2.2 (Glycoprotein-N-acetylgalactosamine 3-beta-galactosyltransferase 1): (Nematoda Life Stage, in situ reporter) PMID:15338614
- hmg-1.2: (Nematoda Life Stage, in situ reporter) PMID:15338614
- idha-1: (Nematoda Life Stage, in situ reporter) PMID:15338614
- sec-22: (Nematoda Life Stage, in situ reporter) PMID:15338614
- sepa-1: (Nematoda Life Stage, in situ reporter) PMID:19167332
- nck-1: (Nematoda Life Stage, in situ reporter) PMID:21443870
- Y59C2A.2: (Nematoda Life Stage, in situ reporter) PMID:15338614
- clh-5: (Nematoda Life Stage, in situ reporter) PMID:15338614
- vab-23: (Nematoda Life Stage, in situ reporter) PMID:21989912
- Y48C3A.1: (Nematoda Life Stage, in situ reporter) PMID:15338614
- lon-1 (Protein lon-1;SCP domain-containing protein): (Nematoda Life Stage, in situ reporter) PMID:12051826
- mbl-1 (Muscleblind-like protein): (Nematoda Life Stage, in situ reporter) PMID:22314215
- acs-3: (Nematoda Life Stage, in situ reporter) PMID:20889131
- mag-1: (Nematoda Life Stage, in situ reporter) PMID:10656761
- goa-1: (Nematoda Life Stage, in situ reporter) PMID:15338614
- twk-6: (Nematoda Life Stage, in situ reporter) PMID:15338614
- ceh-27: (adult Ce, in situ reporter) PMID:22901814
- cdgs-1: (Nematoda Life Stage, in situ reporter) PMID:15338614
- ztf-7: (L4 larva Ce, in situ reporter) PMID:22901814
- mig-13: (Nematoda Life Stage, in situ reporter) PMID:28677525
- nmy-1: (Nematoda Life Stage, in situ reporter) PMID:15338614
- nlp-36: (Nematoda Life Stage, in situ reporter) PMID:20967231
- gnrr-3: (Nematoda Life Stage, in situ reporter) PMID:32555288
- dlat-1: (Nematoda Life Stage, in situ reporter) PMID:15338614
- gob-1: (Nematoda Life Stage, in situ reporter) PMID:16197937
- W03F9.2: (L1 larva Ce, in situ reporter) PMID:22901814
- mtss-1: (Nematoda Life Stage, in situ reporter) PMID:15338614
- lron-5: (Nematoda Life Stage, in situ reporter) PMID:22138642
- fax-1 (Nuclear hormone receptor family member fax-1): (L1 larva Ce, in situ reporter) PMID:22901814
- ubc-1: (Nematoda Life Stage, in situ reporter) PMID:15338614
- aip-1: (Nematoda Life Stage, in situ reporter) PMID:11525245
- eaf-1: (Nematoda Life Stage, in situ reporter) PMID:21880729
- znf-622: (L1 larva Ce, in situ reporter) PMID:22901814
- bbs-5 (BBSome complex member bbs-5): (Nematoda Life Stage, in situ reporter) PMID:15338614
- bec-1: (adult Ce, in situ reporter) PMID:17890369
- plx-1: (Nematoda Life Stage, in situ reporter) PMID:15338614
- sod-2: (Nematoda Life Stage, in situ reporter) PMID:18406553
- tat-6: (Nematoda Life Stage, in situ reporter) PMID:34746684
- orai-1: (Nematoda Life Stage, in situ reporter) PMID:15338614
- elpc-2: (Nematoda Life Stage, in situ reporter) PMID:31213517
- klp-6: (Nematoda Life Stage, in situ reporter) PMID:33378642
- ref-2: (Nematoda Life Stage, in situ reporter) PMID:23586691
- cul-5: (Nematoda Life Stage, in situ reporter) PMID:15338614
- ptp-2: (Nematoda Life Stage, in situ reporter) PMID:17174523
- gmeb-1 (SAND domain-containing protein): (L2 larva Ce, in situ reporter) PMID:22901814
- pifk-1B: (Nematoda Life Stage, in situ reporter) PMID:15338614
- gpa-7: (Nematoda Life Stage, in situ reporter) PMID:15338614
- nob-1: (L4 larva Ce, in situ reporter) PMID:27472063; (adult Ce, in situ reporter) PMID:27472063; 1 more
- hil-3: (Nematoda Life Stage, RNA in situ) PMID:7607073
- snb-1 (Synaptobrevin-1): (Nematoda Life Stage, in situ reporter) PMID:15338614
- pqn-67: (Nematoda Life Stage, in situ reporter) PMID:15338614
- egl-27 (Egg-laying defective protein 27;GATA-type domain-containing protein): (L4 larva Ce, in situ reporter) PMID:22901814
- T28C6.7 (Kinesin motor domain-containing protein): (Nematoda Life Stage, in situ reporter) PMID:15338614
- ins-5: (Nematoda Life Stage, in situ reporter) PMID:25128585
- rpl-10L: (Nematoda Life Stage, in situ reporter) PMID:15338614
- unc-130: (Nematoda Life Stage, in situ reporter) PMID:11018016
- rrf-3: (Nematoda Life Stage, in situ reporter) PMID:15338614

Structure: tail
posterior region, from rectum to the end
Identifier: WBbt:0005741
Parent terms: is a body region
Child terms with annotated genes: tail ganglion (1531); tail hypodermis (114); tail spike (9)
